Organism: Mus musculus
Source: CellMarker 2.0
Tissue: Bone
Condition: normal

Marker genes (3):
- Kit (Kit proto-oncogene receptor tyrosine kinase): experiment (PMID 34002698)
- Ly6a (lymphocyte antigen 6 family member A): reported as Sca-1; experiment (PMID 34002698)
- Flt3 (FMS-like tyrosine kinase 3): experiment (PMID 34002698)

Cell type: Multipotent progenitor cell, Bone
Cell Ontology: CL:0000837
Papers: HSPCs display within-family homogeneity in differentiation and proliferation despite population heterogeneity. eLife 2021 (PMID 34002698)
